Stormorken syndrome
Rattus norvegicus, Rat Genome Database disease ontology annotations

A blood platelet disease characterized by thrombocytopathy, thrombocytopenia, mild anemia, asplenia, tubular aggregate myopathy, miosis, headache, and ichthyosis. It has material basis in heterozygous mutation in the STM1 gene on chromosome 11p15. It has an autosomal dominant inheritance pattern.

Identifier: DOID:0060354
Synonyms: thrombocytopathy, asplenia, and miosis
Parent terms: is a autosomal dominant disease; is a ichthyosis; is a blood platelet disease; is a syndrome; is a dyslexia; is a migraine; is a Miosis
Evidence codes: ISO sequence orthology; ISS sequence or structural similarity

Genes annotated directly (2):
- Orai1 (ORAI calcium release-activated calcium modulator 1): ISS from MouseDO
- Stim1 (stromal interaction molecule 1): ISO from OMIM; ISO from ClinVar PMID:17576681; ISS from MouseDO
